# PAK1 (p21 (RAC1) activated kinase 1)

Organism: Homo sapiens
Source: KEA3, PhosphoNetworks.rawKSI library
Content: substrates found on protein microarrays (PhosphoNetworks)

Substrates (125):
ABI2, ARHGAP20, ARRDC4, ASAP3, BCL3, BPNT1, CAMKK1, CCM2, CDK2AP1, CHEK2, CHGB, CNOT6, CSAG2, CSNK1G2, CSRP3, CSTF2T, CTTN, CXXC1, DAXX, DAZAP1, DUSP11, EIF4A3, EIF4H, EPHB3, ETS2,
ETV7, EXOSC5, FEV, FGR, FOXN3, FOXP4, GPBP1L1, GRK5, HCLS1, HNRNPK, HPCA, HSFX1, IRF3, KCNIP1, KCNIP4, LIG1, MAGEA12, MAGEA2B, MAGEA9, MAGEB4, MAP3K7CL, MAPK12, MAPK7, MATR3, MAX,
MBNL3, MDFI, MDM4, MEN1, MIS18BP1, MLX, MTA1, MXD1, MYOD1, MYRF, NACC2, NANOS1, NFATC4, NIPBL, NOC2L, NOL7, NPRL2, NUP107, NUP133, OLIG1, OLIG3, ORC1, OTUD7B, PBX2, PDS5A,
PHB2, POLR1D, POLR2D, POP7, PPP1R13L, PPP2R1A, PQBP1, PRDM1, PRDM10, PRIM2, PRKACA, PRKD2, PTBP1, RBM17, RBM46, RPA1, RPS6KA2, RUNX1T1, RXRG, SFMBT1, SMAD3, SMARCAD1, SMUG1, SMYD5, SOX10,
SOX30, SRSF1, SSBP3, SSX4, STK16, TAF6, TEAD3, TRIM16, UPK3A, USF2, WDR45B, WWP1, ZBED1, ZBTB35, ZBTB44, ZCCHC8, ZDHHC11, ZHX1, ZIC4, ZNF396, ZNF514, ZNF597, ZNF606, ZNF607, ZSCAN20
